# GLI2 (GLI family zinc finger 2)

Organism: Homo sapiens
Source: ChEA3 tissue library, upper GI
Content: genes co-expressed with the factor in samples of this tissue

Co-expressed genes (300):
RP11-51O6.1, TMED11P, RP11-373E16.1, HPSE2, GPR62, TMEM18, ARMCX2, RP11-512F24.1, ADAMTS2, BCL9, CKLF-CMTM1, RP11-458F8.3, UBE2D2, CENATAC, YPEL5P2, CD72, UBE2D3P1, TIMM8BP2, RNF146, NR2F1, RP11-864N7.2, LACTB, TUBBP1, RMP64, RP11-436J20.1,
TUBGCP3, POU5F1B, RP11-36C20.1, SPACA1, RP11-747I9.1, FNDC5, RPSAP29, HNMT, AC091633.2, SIKE1, RP11-40C6.2, CTD-2161E19.1, FAM209A, RPL23AP85, CDC40, CTD-2015H6.2, BTF3P7, CH507-152C13.4, RPL23AP48, METTL15P3, RPL34P23, ZNF254, RP11-139K1.2, RP11-77G22.2, PRR5,
MDS2, RP11-428J1.2, RPLP1P6, ZNF239, RPL37P15, RPL31P7, SDHAP3, PCDHGA1, RP13-15M17.1, MAPK7, HNRNPA3P3, RPL23AP59, CTD-2375G15.1, RP11-192C21.1, FAM171A2, SPIN3, SLC13A4, RPL7AP15, PALD1, SPDYE4, CCDC25, RP11-203F10.6, EIF5A2P1, CRISPLD1, RP11-477G18.2,
PCDH18, GS1-111G14.1, GOLGA8UP, GOLGA8Q, LAT2, CENPBD1P, RPS19P1, THAP5P1, ZFRP1, AC008753.3, NSF, DCAF4, ZNF260, MAN1C1, FZD8, RAD1, FBLN5, RP11-319C21.1, PDPN, RPL23AP61, TLN2, GRIN2B, RPLP0P2, BMP4, RP11-124L9.6,
TESK2, STING1, FAM114A2, CCDC68, RPS11P7, CD22, MAGOHB, ARSB, SH3GL1P3, FOXS1, PCBP4, RAC1P2, CNIH3, BET1, EMILIN3, CACNA1G, CYGB, FGD1, TMEM70, CTC-425K20.1, PRKAR2B, MYOM2, YTHDF2P1, ATXN2, LY75,
TPT1P5, RP11-91I11.1, AC007040.11, FGFR4, TOMM22P5, GPBP1L1, FKBP7, B3GNT9, SRRD, TMEM135, RP4-800M22.1, ST6GALNAC5, OMD, RP5-867C24.1, MTCO1P15, PLAG1, PLA2G2A, TMEM126A, SMARCE1P2, PHB1P19, RPL23AP15, ADGRB3, BNIP1, IGBP1, PLPPR1,
RP11-254G11.1, GTPBP10, LTBP4, ITGAE, RP11-889L3.1, EVA1B, CCNB3, AC011043.2, AC011841.1, RP11-385D13.1, ZNF423, EPPIN, HTR3B, PEPD, SDF2, H4C12, RPLP1P11, RPS27A, RP11-275I14.2, RP11-92K2.2, PCDHB13, RP11-977G19.10, CERCAM, SOCS1, RPS4XP11,
ADAMTS12, CTC-359D24.3, SRSF10P1, ZUP1, ATXN7L2, PDE8B, LAMTOR3, AC130464.1, NACA4P, LDB2, FADS1, RP11-618I10.1, EAPP, FAM156B, RP11-570G20.1, ARIH2OS, BLVRA, RCOR3, PCDHB6, JAGN1, SLC16A2, RTL8C, AL356053.1, RP11-261B23.2, DEPDC7,
NLGN1, HNRNPCP2, NAP1L1, P2RX3, BSN, RP11-20O24.4, SLC2A10, RPL9P8, SHLD3, DCTN4, BTN3A3, TRAPPC9, TUBB4AP1, HOXB6, EP400P1, MEI4, RFTN2, NPIPA5, GTF2F2, RP4-800G7.2, RPL13A, GRM7, RP11-10G12.1, METAP1D, CRLF2,
MTF1, ZNF620, SDHAF4, TMEM270, RP11-546B8.5, LRRC75B, MALRD1, PPP1R1B, PKD1P6, RAB6C, RBM8A, WDR36, LRTM3, AK4P1, RP11-832N8.1, ZNF649, NECAP2, RP11-368M16.3, MED4, DCTN3, CIBAR1, RP11-467I20.3, GSTT2, RPL9P32, PCOLCE,
AC118758.1, BRICD5, LY6G6E, CCDC152, COL16A1, PCMTD1, RP11-9J18.1, ANGPT4, TIPIN, ZNF781, AMACR, MAP1LC3B2, AGBL5, IYD, MTERF2, IGHV3-30-2, OR11K2P, MTCYBP27, KLF8P1, MTCO3P41, RP11-113D6.3, RP11-20E23.1, RP11-104D21.1, RP4-771M4.2, ABCF2P2,
MTND3P21, AC007967.4, RP11-80N2.2, RP5-905H7.6, LYPLA2P3, RP11-341G2.3, OR7G15P, BRK1P2, IL6RP1, LCE1D, MOS, OR51D1, RP11-291O7.1, RP11-3L10.2, RP11-775A1.2, RP13-60P5.2, SUMO2P5, TRBV6-9, WBP1LP3, WBP1LP7, AARS1P1, CTB-23I7.3, IGLVV-66, MTND3P7, RP1-276J11.3
